Set: PANC-10-05
Species: Homo sapiens
Database: Harmonizome dataset COSMIC Cell Line Gene Mutation Profiles
Description: disease: adenocarcinoma; same patient as PL45 (Cell Line Ontology, CLO_0008380)
Set type: cell line
Association: gene-cell line associations by mutation of gene in cell line
Measurement: gene mutation by data aggregation

Genes (239):
ABCA1, ABCA6, ABCC12, ABLIM2, ACACB, ADAMTSL2, ADGRV1, AFF2, AGAP1, AHDC1, AKAP13, ALDH1A3, ANK3, ANKRD30B, ANKRD36, AP2A1, APOA4, APOH, ARID5B, ARL4AP1, ASPM, ATP10A, ATP2A3, ATXN2, BCHE,
BGN, BRCA1, CACNA1B, CAMSAP1, CAPN13, CCDC13, CCDC57, CCDC80, CD86, CDC23, CEP250, CEP290, CHD1, CHEK1, CHMP1A, CHUK, CLC, CLCNKA, CMTM1, CNDP1, COL6A6, CREB3L3, CSMD1, CXCR2, DDX5,
DHCR7, DIP2C, DMKN, DNAH9, DPP6, DYNC2I1, DYTN, ECHDC2, ELOA, EP300, EPPK1, EPS8L1, ERI3, EVA1A, FAM120A, FANCI, FANCM, FBN1, FCGBP, FOXJ2, FSTL5, FUT2, GALNT10, GDAP2, GOLGA2P5,
GPR151, GPX1, GRHL2, GRTP1, GSTP1, H1-10, H1-3, HERC1, HGS, HOXC10, HTR6, HYDIN, IGSF5, IL4R, INPP4A, IQSEC3, ITGA2, JMJD1C, JPH1, JPH3, KALRN, KDM4D, KIAA0319, KIF14, KLF10,
KMT2E, KNDC1, KRAS, KRT76, KRTAP10-2, LMOD1, LRRK1, MAN2B1, MAP3K13, MAVS, MBD3, MDC1, MED4, MEIS2, MMP19, MPRIP, MROH7, MTDH, MUC19, MUC4, MXD4, MYLIP, MYO16, N4BP1, NCKAP5L,
NEDD4, NF1, NLRC4, NLRP4, NT5C1B, NUP58, OBSCN, OR10H4, OR2T1, OR4C15, OR4C3, OR52L1, OR52N4, OR5AK2, OSMR, OTOG, OXA1L, PADI2, PBRM1, PCLO, PCNX3, PDGFRB, PDK4, PGM3, PIEZO2,
PIK3CA, PLAAT4, PLB1, PLCB1, PLCG2, PLEC, PLEKHG2, PLXNA3, POP5, PPFIA2, PPP1CA, PPP1R12B, PPP2R3A, PREX2, PRKAG3, PRRC2A, PRUNE2, PSD4, PTCHD4, PTPRS, PYCR1, RACK1, RANBP1, RANBP6, RBM26,
RCHY1, RELN, REP15, RFX8, RHPN2, RNF43, RPRD1B, RPS6KC1, SEC16A, SELPLG, SHANK2, SHC4, SLC22A15, SLC38A1, SLC4A5, SLC6A2, SLITRK2, SLITRK3, SMCHD1, SOS2, SPEN, SPTAN1, SPTB, SPTBN1, SRSF3,
ST8SIA5, STMN4, SYNJ2, SYT15, SYTL2, TAF15, TAF4, TANC2, TBC1D29P, TERT, TEX14, TGFBR2, THSD7B, THY1, TMEM132B, TP53, TPRG1L, TPTE, TRHDE, TRIM22, TRPA1, TRPM8, TTC21B, TTF1, TTN,
TUBGCP2, UBXN11, UIMC1, UNC45A, VCAN, WBP1, WDR24, ZDHHC11, ZFP37, ZFX, ZNF212, ZNF257, ZNF3, ZNF789
